Organism: Drosophila melanogaster
Source: Gene Ontology annotations
Aspect: cellular component
Evidence codes: IBA biological aspect of ancestor; IDA direct assay; IEA electronic annotation

Genes annotated directly (4):
- Abi (Abelson interacting protein): is active in, IBA | located in, IDA PMID:26903538
- kug (kugelei): located in, IDA PMID:26903538; IEA
- Myo10A (Myosin 10A): is active in, IBA
- shg (shotgun): located in, IEA

Further genes annotated to more specific terms (40):
stac, Myo95E, Myo61F, ck, Sos, ena, Tmem214, chp, Synd, CG5921, Mer, Asap, Cad74A, boss, Cln3, blow, promL, Myo31DF, kra, dysc, f, shot, trp, prom, PIP5K59B,
Cdep, WASp, Nrg, Vrp1, CG45067, Spn, wkd, Mipp1, pHCl-2, Cad99C, pico, Moe, Rab35, trpl, CG9288

GO term: actin-based cell projection
A cell projection supported by an assembly of actin filaments, and which lacks microtubules.
Identifier: GO:0098858
Parent terms: is a plasma membrane bounded cell projection; part of actin cytoskeleton
Child terms with annotated genes: podosome (1); microvillus (22); filopodium (17); stereocilium (3)
